# rno04916 Melanogenesis

Organism: Rattus norvegicus
Source: miEAA, miRWalk Pathways mature

microRNAs (5):
rno-miR-494-3p, rno-miR-96-5p, rno-miR-182, rno-miR-290, rno-miR-1-3p
